PE(20:4(5Z,8Z,11Z,14Z)/20:4(5Z,8Z,11Z,14Z))
Homo sapiens, Harmonizome dataset HMDB Metabolites of Enzymes

Link: http://www.hmdb.ca/metabolites/HMDB09399
Set type: metabolite
Association: protein-metabolite associations by manual literature curation
Measurement: association by literature curation

Genes (42):
ABHD4, ATP10A, ATP10B, ATP10D, ATP11A, ATP11B, ATP11C, ATP8A1, ATP8A2, ATP8B1, ATP8B2, ATP8B3, ATP8B4, ATP9A, CEPT1, NAPEPLD, PEBP1, PEBP4, PEMT, PISD, PLA2G10, PLA2G12B, PLA2G1B, PLA2G2D, PLA2G2E,
PLA2G2F, PLA2G3, PLA2G4A, PLA2G4B, PLA2G5, PLA2G6, PLD1, PLD2, PLD3, PLD4, PLSCR1, PLSCR2, PLSCR3, PLSCR4, PLSCR5, PLTP, SELENOI
